ectoplasm
Homo sapiens, Harmonizome dataset COMPARTMENTS Text-mining Protein Localization Evidence Scores

Granule free cytoplasm, lying immediately below the plasma membrane. (Gene Ontology, GO_0043265)

Set type: cellular component
Association: protein-cellular component associations from automated text-mining of biomedical literature
Measurement: association by text-mining

Genes (92):
ESPN, NECTIN2, EPS8, ACTR3, OCLN, CDH2, AFDN, MTMR2, TJP1, PALLD, CLDN11, YES1, CTTN, F11R, CST8, VCL, GCFC2, NECTIN1, NECTIN3, RAI14, JAM3, RAET1E, DBT, TGFB3, CNN2,
CTNNB1, JAM2, PIP5K1A, CEACAM6, PKP2, PIGM, FSCN1, ALG11, VEZT, PIGR, ICAM2, TES, ACTG2, ABCC5, CYP21A2, GZMH, MTM1, PIP5K1C, SLC15A1, PSPC1, MYO7A, FLCN, ANPEP, GSN, GJA1,
PARD6A, SORBS1, GOPC, SDC4, DMRT1, SRC, PATJ, RAB13, PIGA, PAK2, EPB41L2, E2F3, CDKN2B, TUBA1A, MARVELD2, FOXL2, GPC1, RUNX1T1, PALS1, HIP1, WAPL, ASGR2, ILK, ASGR1, ACTR2,
DES, POTEI, ABCG2, ACT, DSC2, POTEF, ACTB, M6PR, SFRP1, PFN4, MMP2, DSG2, DPP4, CST4, PFN2, DNM2, CD79A
